Phenotype: Upper limb pain
Species: Homo sapiens
Database: Human Phenotype Ontology gene annotations
Description: An unpleasant sensation characterized by physical discomfort (such as pricking, throbbing, or aching) localized to the arm.
Identifier: HP:0012513
Parent terms: is a Limb pain
Child terms with annotated genes: Wrist pain (2); Hand pain (2)

Genes with this phenotype in their diseases (6):
- KRT14 (keratin 14): Localized epidermolysis bullosa simplex (ORPHA:79400, frequent)
- FLI1 (Fli-1 proto-oncogene, ETS transcription factor): Peripheral primitive neuroectodermal tumor (ORPHA:370348, occasional)
- KRT5 (keratin 5): Localized epidermolysis bullosa simplex (ORPHA:79400, frequent)
- MFN2 (mitofusin 2): Autosomal dominant Charcot-Marie-Tooth disease type 2A2 (ORPHA:99947, occasional)
- RAB32 (RAB32, member RAS oncogene family): Parkinson disease 26, autosomal dominant, susceptibility to (OMIM:620923, 1/1)
- SEPTIN9 (septin 9): Neuralgic amyotrophy (ORPHA:2901, very frequent)

Further genes annotated to more specific terms (4):
B2M COMP IDUA MAFB
